GO term: pollen tube adhesion
Species: Arabidopsis thaliana
Database: Gene Ontology annotations
Description: The process in which the pollen tube adheres to cells of the stigma and style.
Identifier: GO:0009865
Parent terms: is a biological process involved in intraspecies interaction between organisms; is a cell-cell adhesion; part of pollen-pistil interaction; part of pollen tube development
Aspect: biological process
Evidence codes: IMP mutant phenotype

Genes annotated directly (2):
- POP2 (Pyridoxal phosphate (PLP)-dependent transferases superfamily protein): acts upstream of or within, IMP PMID:8929415
- REN1 (Rho GTPase activation protein (RhoGAP) with PH domain-containing protein): acts upstream of or within, IMP PMID:19108776
